Gene list: mef2d
Organism: Homo sapiens
Source: Harmonizome dataset GeneRIF Biological Term Annotations
Set type: biological term
Association: gene-biological term associations from literature-supported statements describing functions of genes
Measurement: association by literature curation
myocyte enhancer factor 2D. This gene is a member of the myocyte-specific enhancer factor 2 (MEF2) family of transcription factors. Members of this family are involved in control of muscle and neuronal cell differentiation and development, and are regulated by class II histone deacetylases. Fusions of the encoded protein with Deleted in Azoospermia-Associated Protein 1 (DAZAP1) due to a translocation have been found in an acute lymphoblastic leukemia cell line, suggesting a role in leukemogenesis. The encoded protein may also be involved in Parkinson disease and myotonic dystrophy. Alternative splicing results in multiple transcript variants. [provided by RefSeq, Oct 2012] (NCBI Entrez Gene Database, 4209)

Genes (7):
DAZAP1 HDAC7 JUN MEF2A MEF2D MYOD1 SNCAIP
